Organism: Danio rerio
Source: Alliance of Genome Resources disease annotations
Evidence codes: IEA electronic annotation

Associated genes (1):
- dpm3 (dolichyl-phosphate mannosyltransferase subunit 3, regulatory): implicated via orthology, IEA based on DPM3 (Hsa)

Disease: muscular dystrophy-dystroglycanopathy type B15
A muscular dystrophy-dystroglycanopathy type B that has material basis in homozygous or compound heterozygous mutation in the DPM3 gene on chromosome 1q22.
Identifier: DOID:0112376
Synonyms: congenital muscular dystrophy, DPM3-related; MDDGB15; muscular dystrophy-dystroglycanopathy (congenital with impaired intellectual development), type B, 15
Parent terms: is a autosomal recessive disease; is a muscular dystrophy-dystroglycanopathy type B
